Organism: Homo sapiens
Source: Harmonizome dataset HMDB Metabolites of Enzymes
Set type: metabolite
Association: protein-metabolite associations by manual literature curation
Measurement: association by literature curation

Genes (34):
CD36 CPT1A DGAT1 MGLL LIPE CPT2 P4HB PNPLA3 LIPF APOE APOA5 CPT1B CETP PNLIPRP1 MOGAT3 PNLIP APOC3 MTTP APOA1 LIPG MOGAT1 LPL APOB APOA4 CES1
LIPC PNLIPRP2 PNPLA4 SLC27A1 DGAT2 PLB1 MOGAT2 CEL LIPA

Set: TG(20:3n6/20:4(5Z,8Z,11Z,14Z)/18:4(6Z,9Z,12Z,15Z))
Link: http://www.hmdb.ca/metabolites/HMDB53887
